insulin processing
Macaca mulatta, Gene Ontology annotations

The formation of mature insulin by proteolysis of the precursor preproinsulin. The signal sequence is first cleaved from preproinsulin to form proinsulin; proinsulin is then cleaved to release the C peptide, leaving the A and B chains of mature insulin linked by disulfide bridges.

Identifier: GO:0030070
Parent terms: is a peptide hormone processing; is a insulin metabolic process
Aspect: biological process
Evidence codes: IEA electronic annotation

Genes annotated directly: involved in, IEA (5):
- P4HB (prolyl 4-hydroxylase subunit beta)
- YIPF5 (Yip1 domain family member 5)
- PCSK1 (proprotein convertase subtilisin/kexin type 1)
- PCSK2 (proprotein convertase subtilisin/kexin type 2)
- SLC30A8 (solute carrier family 30 member 8)
